Organism: Macaca mulatta
Source: Gene Ontology annotations
Aspect: biological process
Evidence codes: IBA biological aspect of ancestor; IEA electronic annotation

Genes annotated directly (1):
- NLRC5 (NLR family CARD domain containing 5): involved in, IEA; IBA

Genes annotated directly: involved in, IEA (16):
CACTIN, DCST1, EIF4E2, GIGYF2, ISG15, METTL3, MMP12, MUL1, OAS1, OAS3, PTPN2, SAMHD1, STAT2, TTLL12, USP18, YTHDF2

GO term: negative regulation of type I interferon-mediated signaling pathway
Any process that decreases the rate, frequency or extent of a type I interferon-mediated signaling pathway.
Identifier: GO:0060339
Synonyms: negative regulation of type I interferon-mediated signalling pathway
Parent terms: is a negative regulation of cytokine-mediated signaling pathway; is a negative regulation of innate immune response; is a regulation of type I interferon-mediated signaling pathway
Regulates: negatively regulates type I interferon-mediated signaling pathway
